negative regulation of defense response
Dictyostelium discoideum, Gene Ontology annotations

Any process that stops, prevents, or reduces the frequency, rate or extent of a defense response.

Identifier: GO:0031348
Synonyms: down regulation of defense response; down-regulation of defense response; downregulation of defense response
Parent terms: is a regulation of defense response; is a negative regulation of response to stimulus
Regulates: negatively regulates defense response
Aspect: biological process
Evidence codes: IBA biological aspect of ancestor

Genes annotated directly (1):
- DDB_G0272186 (TPR_1 repeat-containing protein): involved in, IBA
